Organism: Xenopus laevis
Source: Gene Ontology annotations
Aspect: molecular function
Evidence codes: IEA electronic annotation

Genes annotated directly (3):
- pgpep1.S: enables, IEA
- trhde.L (thyrotropin releasing hormone degrading enzyme L homeolog): enables, IEA
- trhde.S (thyrotropin releasing hormone degrading enzyme S homeolog): enables, IEA

GO term: pyroglutamyl-peptidase activity
Catalysis of the release of the N-terminal pyroglutamyl group from a peptide or protein.
Identifier: GO:0016920
Parent terms: is a cysteine-type peptidase activity; is a omega peptidase activity
